# ARMCX4

Organism: Homo sapiens
Source: miEAA, NPInter mature

microRNAs (12):
hsa-miR-183-3p, hsa-miR-455-3p, hsa-miR-502-3p, hsa-miR-27a-3p, hsa-miR-27b-3p, hsa-miR-3130-3p, hsa-miR-569, hsa-miR-593-3p, hsa-miR-532-3p, hsa-miR-4282, hsa-miR-590-3p, hsa-miR-1827
